Organism: Homo sapiens
Source: Harmonizome dataset GeneRIF Biological Term Annotations
Set type: biological term
Association: gene-biological term associations from literature-supported statements describing functions of genes
Measurement: association by literature curation

Genes (42):
ZEB1, PIK3CG, RPS6KB1, STAT3, IGF1R, MAPK1, EGFR, MIR34A, RALB, IL24, NOX4, VEGFA, LMO4, ITGB3, KRAS, RAF1, ALDH1A3, BRCA1, UGT1A1, RPS6KA2, ERBB3, TOP1, CIP2A, APAF1, ERCC2,
MTOR, ABCB1, PTEN, TP53, AXL, BCL2L11, AKT1, MET, HGF, ERRFI1, MAP2K1, FAS, PGRMC1, ENAH, JAK2, ABCG2, MAPK3

Gene list: erlotinib
